GO term: Rho-dependent protein serine/threonine kinase activity
Species: Drosophila melanogaster
Database: Gene Ontology annotations
Description: Rho GTPase-dependent catalysis of the reaction: ATP + a protein = ADP + a phosphoprotein.
Identifier: GO:0072518
Synonyms: Rho-associated protein kinase activity; ROCK kinase activity
Parent terms: is a protein serine/threonine kinase activity
Aspect: molecular function
Evidence codes: IBA biological aspect of ancestor

Genes annotated directly (1):
- Rok (Rho kinase): enables, IBA
